GO term: regulation of mesenchymal stem cell differentiation
Species: Canis lupus familiaris
Database: Gene Ontology annotations
Description: Any process that modulates the frequency, rate or extent of mesenchymal stem cell differentiation.
Identifier: GO:2000739
Parent terms: is a regulation of stem cell differentiation
Regulates: regulates mesenchymal stem cell differentiation
Child terms with annotated genes: negative regulation of mesenchymal stem cell differentiation (1); positive regulation of mesenchymal stem cell differentiation (3)
Aspect: biological process
Evidence codes: IEA electronic annotation

Genes annotated directly (3):
- PDGFRA (platelet derived growth factor receptor alpha): involved in, IEA
- SLC4A11 (solute carrier family 4 member 11): involved in, IEA
- FZD1 (frizzled class receptor 1): involved in, IEA

Further genes annotated to more specific terms (4):
- SOX9 (SRY-box transcription factor 9)
- NR6A1 (nuclear receptor subfamily 6 group A member 1)
- GSK3B (glycogen synthase kinase 3 beta)
- LTBP3 (latent transforming growth factor beta binding protein 3)
